Organism: Mus musculus
Source: TFLink, small- and large-scale evidence (part 3 of 3)

Targets, continued:
Nsmf, Tpst1, Tmem245, Timm23, Ino80d, Clp1, Surf6, Ifi27, Preb, Hmg20a, Pcdh1, Cep83, Avpi1, Ppard, Cdkn2aip, Sephs2, Galnt1, Bbs12, Fbxo10, Slc35a5, Ptpn7, Zfp444, Utp11, Ralgps2, Pip5k1a,
Asf1a, Ccdc93, Papola, Grhpr, Bclaf3, Plppr4, Rbm43, Golph3l, Usp33, Ttc14, Ddx52, Cd44, Myh9, Ascl4, Xbp1, Tnrc6a, Ofd1, Aspscr1, Uvrag, Lcor, Vps54, Cript, Tmem175, Slc33a2, Zfp24,
Etfbkmt, Atp8b2, Katna1, Riox2, Agap3, Micu1, Cox14, Ints10, Gm21738, Obi1, 4930519P11Rik, Rpsa, Kif18b, Ppp3ca, Trip4, Tmem68, Tbc1d14, Zfp326, Cdipt, Wdr90, Pex12, Mrrf, Snx29, Crtc1, Agtpbp1,
Prkch, Ppox, Fxr2, Smarcc1, Pgap3, Tmem107, Cbfa2t2, Msantd1, Eif2b2, Abhd16a, Arhgap22, Sfxn5, Tmx1, Anapc4, Heatr3, Cdk13, Rpl7a, Nubp2, Higd2a, Tmem208, Dhcr7, Fasn, Mecr, Oma1, Usp45,
Slc12a2, Dtymk, Yme1l1, Cnnm4, Cep20, Cacng3, Tbk1, Cryl1, Btrc, Eif3d, Pdcd6, Kdm3b, Atp5po, P3h1, Icmt, Arfip1, Gm1110, D3Ertd751e, Ciao3, Gm20532, Slc12a7, BC106179, Gdap2, Klrd1, Pitx3,
Rab30, Ndufb7, Gm6034, Uqcrc1, Immt, Ebpl, Rusc2, Prpf38b, Unc50, Ptpn4, Deptor, P4ha1, Taf3, Cytip, Gpr107, Sec31a, Arpp19, Tmem106b, St6galnac3, Ctnnbl1, Zfp382, Spryd3, Tgfbr2, Rhoa, Duoxa1,
Ptges3l, Zfp512, Pfdn6, Acin1, Pofut2, Ambra1, Scaf1, Arhgap30, Phactr2, Mcmbp, Cops4, Vasp, Txndc12, Zkscan5, Cert1, Mtf1, Dleu7, Rpl26, Mpc1, Gatd1, Cyp4f13, Mpg, Ccdc9, Smyd1, Cbr1,
Scnm1, Mef2a, Abcf1, Hoxa7, Chaf1a, Dusp12, Shmt2, Rnf138, E2f5, Cep57, Wdr81, Sec14l1, Upf2, 9530068E07Rik, Khnyn, Sharpin, Ddx23, Fam222b, Uck1, Neurl3, Lrch4, Slc8a2, Gskip, Pknox1, Arhgef3,
Ppa2, Plcg2, Utp4, Cenps, Lep, Tma7, Vmn1r4, Pkig, Bola1, Spast, Sh2d1a, Mapk1ip1l, Cyrib, Pole3, Tmem184c, Bloc1s5, Zfp329, Zmynd11, H2bc3, Cdc73, Vegfb, Commd7, Cyld, Gm5447, Rnh1,
Lrig2, Slc25a12, Gm7008, Hnrnpdl, Zbtb39, Manf, Dpf2, Ubxn7, Kif11, Smchd1, Map2k4, Psmc1, Osbp, Rgs10, Etfrf1, Scrib, Dph2, Bach1, Card14, Noa1, Ang, Ntmt1, Olfml3, Slc35e2, Pygl,
Fn3k, Crebl2, Rnft2, Tmem50b, Chpt1, Kyat1, Cd1d1, Niban2, Sirt3, Srsf5, Mocs2, Tmem237, Gon7, Zcchc7, Ikzf5, Rubcnl, Gatb, Slfn1, Fbxo5, Rrn3, Dbnl, Snrpe, Atg4d, Nkapd1, Skp2,
Lrguk, Ubr2, Ncapg, Zer1, Pign, Ppp1r3e, Tasor, Vcl, Srcap, Fbxo24, Eftud2, Ppme1, Gm8369, Rpl22, 6430548M08Rik, Fitm2, Ccdc74a, Eef1akmt2, Celf1, Lonp2, Klf2, Nr1d1, Iqank1, Nup153, Alyref,
Cd52, Zfp593, Thoc1, Lacc1, Bnip2, Klf10, Napsa, Noc2l, Nek7, Tmem65, Gtpbp10, Klf9, Dnajb12, Megf10, Gas2, Babam2, Aste1, Mpz, Dpm2, Ccdc167, Zzz3, Sh3yl1, Pfdn5, Pglyrp2, Fmc1,
Paip2, Ifnar2, Chkb, Uqcc5, Snrpd3, Fam110a, Olfm3, Ece2, Diaph2, Azin1, Npat, Rreb1, Trim17, Parp3, Abraxas1, Edem1, Gnaz, Nle1, Hsdl2, Dnm3, Dcaf17, Amz1, Usp5, Gm11175, Ahsa2,
Sec24c, Srebf2, Nifk, Racgap1, Matcap1, Snx24, Nt5c3b, Itgam, Ndufaf7, Polr1c, Prdm4, Dyrk3, Pet117, Klhl15, Rpl8, Tspo, Krtcap3, Mcm3ap, Spin1, Ankrd37, Syde2, Ankrd35, Pgap1, Cul3, Hbs1l,
Rad52, Mcrs1, Ccnb1, Ehmt1, Tubgcp5, Ccdc86, Lypla2, Gatd3a, Dek, Xndc1, Gtf2h2, Aasdhppt, Dusp23, Cct3, Fkbp3, Ptcra, Hnrnpa1, Clec2g, Clspn, Egf, Kansl3, Med22, Dedd2, Ndufv2, Dpf3,
Nat10, Zmym1, Rabgap1l, Rars1, Cep152, Elp4, AU040320, Pskh1, Kcnh3, Zfp120, G3bp2, Tmem14a, Aamdc, Ice1, Gdf11, Ankra2, Lnpep, Atf2, Ubald2, Uqcrb, Scrt1, Gopc, Qki, Mrps17, Dbndd1,
Zfyve9, Tex2, Tgif1, Kmt5b, Zfp764, Tbc1d15, Tmem177, Hus1, Wnk1, Btbd2, Trav12-1, Mrpl46, Cblb, Dennd4c, Sulf1, Chd6, Edc3, Igsf8, Il21r, Rpn2, Gm9949, Scmh1, Ttc7b, Swi5, Otud5,
Tubb2a, Aga, Ccnb2, Ift74, Txndc9, Iqck, Prdm10, Mettl3, Lrrc75a, Jtb, Lig4, Tasor2, Plaa, Ehd3, Rcl1, Gm20458, Pcmtd2, Ppp1r7, Ganab, Blcap, Pfkfb2, Lmo4, Ccdc171, Zw10, Slc27a4,
Tm7sf3, Rragd, Ccdc28a, Dcun1d3, Nt5c3, Ppp2ca, Prr12, Cog3, Lcmt1, Itprip, Rsu1, Trpc4ap, Pdcl, Bfar, Flnb, Cdv3, Selenoi, Apaf1, Gstcd, Ppp6c, Lrrc24, Fhl3, Borcs8, Usp31, Sez6l2,
Sidt1, Llgl1, Exog, Hnrnpr, Tmem201, Ero1a, Nasp, Selenos, Pierce2, Habp4, Dmxl1, Mef2d, Macrod2, Hycc2, Mtmr9, Trp53bp2, Stkld1, Mmadhc, Mmut, Phtf2, S1pr2, Cers5, Psmd7, Ptger4, Uchl3,
Sowahc, Vps8, Nek4, Kat5, Strap, Sbf1, Myo1g, Eed, Bcas3, Rad54l2, Spata6l, Wwp1, Pwwp2b, Ing1, Septin8, Prdx1, Ints3, Snrpg, R3hdm2, Ifit1bl1, Tlcd1, Amacr, Senp5, Sp5, Mypop,
Zfp566, Gsto1, Taok1, Lsm7, Slc30a7, Trappc4, Mrpl47, Csnk1g3, Rep15, Dennd4a, Myl6, Ormdl3, Thap11, Zdhhc8, Trbj1-2, Prr7, Ndufb5, Tcf25, Fosl2, Cep44, Ctse, Stam, Sp100, Hoxc4, Nuak1,
Lrp11, Cryzl1, Iftap, Gdpd1, Syt11, Ccdc51, Nif3l1, Zbtb33, Dnajc24, Rrp1b, Smad7, Tank, Ccdc82, Dhrs7, Bbx, Fiz1, Rack1, Nr1h3, Paip1, B9d1, Pafah2, Fbxl14, Slfn2, Il9r, Dpy19l3,
Tmem161b, Rnf141, Pdzd8, Gimap7, Csnk1g2, Mul1, Synj2, Metap2, Rgcc, Rsf1, Rbfa, Tubgcp2, Stk26, Acad12, Epc2, Cyp51, Clec2d, Cnep1r1, Rad51ap1, Chaf1b, Kcnq5, Ankhd1, Fbxo48, Zbtb7b, Mpv17l,
Anp32a, Impdh1, Nsun6, Ubfd1, Cnpy4, Kif13b, Hmgxb4, Gtpbp3, Rapsn, Cbx4, Zfp874b, Psmf1, Cpeb2, Zfp236, Fbxw2, Fastkd3, Snap47, Mrps26, Arsb, Bend3, 4930558K02Rik, Fbxo46, Stk16, Cacna2d2, Frmd4a,
Dmac2, Colq, Bsg, Dnajb5, B9d2, Wrap73, Map1lc3a, Ccnf, Cyth3, Arpp21, Fkbp4, Psmb4, Kctd2, Cobll1, Cuedc2, Prkacb, Stx12, Anks3, Rps3, Tusc3, Rnf123, Anapc5, Wdr18, Nsl1, Tstd3,
Kat6b, Ak6, Cep97, Samsn1, Ripk1, Myg1, Slc7a8, Glo1, Rpl29, Zyx, Tex9, Hepacam2, Soat1, Lrrc58, Pnpla7, Hip1, Med19, Fastkd1, Plxnd1, Ccdc6, Abl1, Iscu, Eif6, Uqcrfs1, Tomm40,
Zbtb8os, Bbs4, Fyco1, Drap1, Lin54, Acbd3, Gm28041, Hspa4l, Mgat1, Zfp251, Dctn4, Tra2a, Nop16, Paics, Dnali1, Polr3f, Mettl22, Cntln, Mast2, Eif2b3, Mis18a, Plcl2, Anp32e, Aacs, Sgms1,
H1f0, Pyroxd1, Agpat4, Dvl2, Arhgef17, Bdp1, Nt5c, Btg3, Cdca4, Snap29, Pheta1, Pgpep1l, Ssr4, Ptges, Tlk2, Dolpp1, Dst, Atp2a2, Cep104, Fasl, Fam53a, Pafah1b1, Fastkd5, Fam78a, Pdxdc1,
Sgf29, Best1, Zswim7, Crebzf, Ano10, Frat2, Mylk3, Prdm1, Arhgap25, Ccdc17, Gm26965, Phf2, Klhdc4, Rev1, Ube2d2a, Poldip3, Tbc1d10b, Gls, Tspan14, Nudcd2, Tigd3, Lin37, Kctd5, Mrnip, Paqr7,
Stau1, Fam193a, Dusp11, Exosc9, Sash3, Rhbdd3, Arl15, Idnk, Zfp518a, Igsf9, Tyw3, H2ac21, Tpx2, Trappc5, Arhgap4, Pcsk4, Zfp738, Itga4, Txndc11, Adgra3, Ripor1, Nfkbib, Znhit1, Tomm22, Zfyve1,
Csnk2a1, Rps19bp1, Pptc7, Wbp4, Bloc1s2, Wdr91, Arrdc1, Tmx4, Tatdn2, Cyb5d1, Maskbp3, Mmab, Acacb, Shox2, Zfp41, Smarcb1, Fbxo42, Il17re, Akap8l, Tmx3, Pfkfb4, Klf7, Hif1a, Igf2r, Eif3g,
Uba6, Polr2h, Chst10, Hmmr, Rab6a, Paox, Pih1d2, Opa3, Mettl25, Meaf6, Caap1, Sdhd, Strada, Ubl5, Gmds, Impa2, Fubp3, Prickle1, 1810024B03Rik, Washc2, Als2, Isg20l2, Urb2, Gtf3c1, Mdga1,
Mllt11, Slc35e3, Nfia, G2e3, Atox1, Mrpl13, Klhl36, Rpl31, Ece1, Adat1, Phf1, Il12a, Yipf6, Phax, Slc30a6, Trbv12-1, Nhsl1, H1f1, Ell2, Mvb12a, Ptges2, Rictor, Serinc5, Axdnd1, Erap1,
Tdrkh, Il11, C1qtnf1, Ints13, Timm17b, Rab18, Dync2li1, Mad2l1bp, N4bp1, Camkk1, Hyi, Clk2, Fam174c, Creb3, Ppil1, Adat3, Rps6ka1, Trub2, H2-T10, Itpk1, B3gat3, Npm1, Eif4g2, Ltv1, Cldn34c1,
Rhoh, Dock2, Ksr2, Cyp46a1, C1galt1, Rad23a, Selenof, Cenpv, Sdha, Dhx9, Stx4a, Mknk2, Nfya, Vdac2, Pbk, Sec24a, Kcna3, Wdr43, Pced1a, Nbeal2, Nxn, Gars1, Adh5, Carm1, R3hdm1,
Nbr1, Zbtb7a, Fbxw10, Slc36a1, Zbtb45, Insig2, Rnf14, Ier3ip1, Tusc2, Trub1, Dbr1, Klhdc3, Foxo4, Zscan22, Poldip2, Phxr2, Ddx21, Nudt5, Mks1, Gm10392, Slk, Akr1b10, Mrps10, Psmb3, Zfp866,
Zfp319, Slc25a10, Serinc4, Pde6d, Zfp710, Sirpa, Crtam, Txn1, Nop58, Nup42, Itk, Abi3, Timcc, Gm10428, Tnk2, Spag9, B4gat1, Qrich1, Trpm2, Srp14, Arpc5, Irak2, Crbn, Wdr5b, Zbtb5,
Rab4a, Eif1, Mms22l, Gch1, Macir, Ibtk, Usf1, 2810021J22Rik, Plk3, Magi3, Klhl6, Trak2, Acadsb, Fibp, Selenot, Evi2a, Atosa, Oaf, Tnnt1, Mrpl39, Tmco6, Fem1b, Rnf103, Ninj2, Arsg,
Nfxl1, Ist1, Morf4l2, Kcnh1, Cln5, Kif2c, F13a1, Dync2h1, Abcb9, Kras, Scaf4, Neil1, Rpl28, Chtf8, Slc75a1, Xrcc2, Zdhhc18, Yif1b, Nr2f6, Gltp, Kmt5a, Ccdc14, Acad11, Usp10, Golt1b,
Klhdc2, Etv1, Sugp2, Cd5, Dennd1a, Ubap2, Rab8a, Ngdn, Hjurp, Abca1, Smad4, 2010109A12Rik, Psmd14, Creld1, Fau, Pop7, Stx2, Serpini1, Dis3l, Ift57, Rpl7l1, Rdh14, Cfap184, Exo1, Slc25a39,
Mdh2, Hbp1, Casp8, Dis3l2, 4930550C14Rik, Rufy2, Nktr, Hdac10, Bckdk, Ercc6, Gpr132, Eif4h, Cripto, Arv1, Frg2f1, Tomm70a, Rcc1l, Psme2, Hook2, Zfp512b, Slc52a2, Champ1, Fbxw5, Pcmt1, Swap70,
Appl2, Arid5b, Thumpd2, Mthfr, Kctd1, Ninl, Lama5, Smarcc2, Mios, Tigd5, Atp5f1b, Sav1, Rhou, Snx32, Pwp2, Pmpca, Marf1, Fig4, Sart1, Zfp3, Slc7a1, Zfp27, Tcam1, Carmil1, Ddx56,
Zswim6, Unkl, Dlgap5, Srrm3, Prim2, Uggt2, Knop1, Abhd5, Npcd, Dcaf11, Polr2i, Gm10715, Pcdhgb7, Cd300c, Jun, Tmem185a, Tmem170, Sdcbp, Tiparp, Calcrl, Pisd, Ago2, Tacc1, Plpbp, Dnajc17,
Braf, Ndrg1, Lgals8, Mrpl14, Otulinl, Anln, Cry2, Arid4b, Aup1, Nt5dc1, Mblac2, Pagr1a, Glt6d2, Clptm1l, Erc1, Il3ra, Fmo5, Cep290, Wrn, Lbhd1, Noxo1, Pycard, Xpa, Atp6v0d2, Hdac4,
Tm9sf4, Epc1, Prkab2, Cox18, Vim, Zfp341, Haus4, Cop1, Tmem184b, Upf3a, Nol12, Spryd4, Pfas, Coxfa4, Hnrnpa3, Dnajc3, Btbd8, Rad18, Zfp61, Trpv4, Ndrg2, Tmsb4x, Cdc7, Grcc10, Zfp809,
Mbd2, Pja2, Rac1, Dvl1, Pla2g6, Pold3, Gprasp3, Txlng, Cdc42bpa, Trim59, Tax1bp1, Crybb2, Rasa1, Aspm, Kif3c, Zfp622, Lrp12, Kif18a, Psmg1, Syf2, Lgals3, Cenph, Prpf40a, Ikzf2, Fam199x,
Btaf1, Pex6, Gcat, Lyst, Fen1, Tom1l2, Mlh1, Pdcd4, Slc39a11, Zfp1008, Dennd3, Tyw1, Zdhhc3, Lsm14b, Aox1, Fancb, Cpsf2, Rab35, Klhl7, Slf2, Vps36, Fbxo36, Tmem209, Sclt1, Coq6,
Tsn, Ldlrap1, Fam91a1, 6430550D23Rik, Faf2, Rmdn1, Mapk9, Foxk1, Gusb, Rbm39, Zfp619, Erh, Phlpp1, Pinx1, Cebpb, Eif4a1, Pard3, Top1mt, Mastl, Cbr4, Foxj1, Zscan21, Aph1b, Oscp1, Slc19a1,
Cd3e, Birc2, Stk4, Mre11a, Dusp16, Cog2, Polh, Cfap74, Gphr, Odf2, Hnrnph1, Mthfd2, Gipc1, Isoc2a, Mbd4, Ddhd1, Cdkl3, Tmem120a, Bivm, Liat1, Cacng2, Rab13, Myl12b, Hic1, Erbb3,
Zfp74, Jaml, Hyal3, Eif3i, Smarcd1, Arrb1, Kpna4, Ism2, Mapk8, Asb13, Gm42878, Egr3, Cyp2w1, Sap30bp, Metrn, Fmr1, Mau2, Ddx31, Tubb4b, Dcaf15, Gmeb1, Ticam2, Fbxo22, Hcls1, Ccdc159,
Hs2st1, Mterf3, Sh3gl1, Rgs12, Sh3bp5, Pcif1, Gpr137c, Wbp1l, Zfp7, Zmpste24, Cpt2, Epo, Rbm45, Uckl1, Wdhd1, Ift54, Trps1, Hspa9, Snx20, Pcgf5, Lax1, Gm20422, Ets1, Srsf2, Arid4a,
Cpne4, Nav2, Asb15, Prkcd, Rrm1, Dld, Frs3, Ankrd50, Rpl36a, Ctdsp1, Nf2, Ccr9, Arpc5l, Rnf130, Tbl3, Cyfip1, Pbrm1, Ift20, Ercc4, Hvcn1, Samtor, Rpl41, Kntc1, Tmem11, Surf1,
Wbp11, Zfp219, Napg, Krr1, Sptssa, Fbxo28, Ginm1, Ivns1abp, Telo2, Fuca1, Calm3, Ywhaq, Tspyl2, Tsfm, Dux, Ndufb6, Nme1, Tpra1, Clk4, Trappc6a, Ube2v1, Pitpnc1, Cbfa2t3, Tk1, Chpf,
Zscan25, Flot2, Rab2a, Uap1, Trim34a, Sesn3, Psmb7, Irf7, E2f1, Jade2, Zfp459, Glud1, Sik1, Npepps, Wdr44, Hrh3, Tle4, Susd3, Taf4b, Hhex, Unc93b1, Pdp2, Wdr70, Per2, Zmat2,
Rars2, Kif23, Speg, Pdik1l, Cebpz, Cpsf3, Cox17, Pdrg1, Prcc, Rnf19a, Zfp217, Rnf7, 2210016L21Rik, Akap11, Rusf1, Uhmk1, Gadd45g, Vta1, Upf3b, Kctd15, Cdkn2d, Cd151, Pias1, Tmem240, Fastkd2,
Nebl, Hmbox1, Aimp2, Harbi1, Gapvd1, Hace1, Slc26a2, G6pc3, Slc30a9, Tmem19, Dab2ip, Ptcd2, Trmt44, Wac, Vps37b, Tbkbp1, Ankrd42, Twf2, Pmf1, Dnm1l, Rundc1, AW554918, Tulp4, Wdr89, Zmym6,
Npc2, Actg1, Spice1, Rpl13, Alkbh3, Gmnn, 4933406P04Rik, Abca3, Tmem40, Nsun4, H2ac15, Adi1, Elac1, Gm20517, Hnrnpa0, Aldh6a1, Supt20, Tnik, Septin1, Arl2, Ppp6r1, Tmem135, Agpat3, Ric8a, Atg10,
Zfyve19, Mast4, Isg15, Heg1, Aph1a, Rnf113a1, Sptlc1, Nsf, Vps37d, Peli1, Cntrl, Dhcr24, Mtx2, Nmi, Nr1d2, Pomt2, Faah, Tamm41, Pycr2, Cep55, Ddx6, Nsmce1, Maip1, Cct4, Coq5,
Disp1, Pnrc2, Faap20, Emc4, Pkp2, Nfam1, Ago1, Prpf6, Lman1, Polr2j, Ubn1, Cux1, Ptrh1, G6pdx, Mipep, Fcsk, Nisch, Pgs1, Tfg, C2cd2l, Aurka, Golm1, Atp5mk, Keap1, Nr2c2,
Parn, Higd1a, Dzip1, Pacrgl, Zfat, Cmah, Bcap31, Depdc1b, Specc1l, Nrtn, Mmaa, Fbxw8, Arsk, Sfi1, Prmt5, Atp23, Dgkq, Ptbp2, Nkd1, Gm20503, Ip6k2, Mapk3, Tox, Zfp160, Atn1,
Emp1, Gnpda2, Gna11, Themis, Zfp605, Nup188, Dck, Bud31, Tsr1, Dna2, Exosc10, Cdkl2, Celsr1, Vps41, Tial1, Lhx3, Ttc33, Dnajc8, Urb1, Map3k5, Efcab9, Proser3, Trpm7, Atad5, Nrbf2,
Cntrob, Pabpn1, Chac2, Vps33b, Tmem59, Ndufs1, Slc5a6, Nek2, Vwa3b, Cnot3, Tmed7, Surf2, Gnpnat1, Prdm2, Tfdp2, Mki67, Gfod2, Galnt4, Snrnp40, Herc1, Lrrc40, Gm9958, Slco4a1, Cd99l2, Rbm41,
Pstpip1, Cnot6l, Ap2m1, Psmd1, Hint1, H2bc9, Szt2, Rpf1, Usp40, Gm826, Chmp4b, Fermt3, Zfp280c, Bambi, Rps24, Lif, Kdsr, Senp3, Lztr1, Twf1, Vma22, Zfp646, Os9, Traf3, Ddc,
Ciao2b, Tmem179b, Aif1l, Abhd12, Dop1b, Arfgap2, Ninj1, Gimap6, Esf1, Ddx59, Pcca, Kat14, Cbln3, Pde12, Fars2, Pik3r1, Rab3a, Abcc5, Pdlim4, Slc25a30, Gins2, Chadl, Glce, Pspc1, Tbrg4,
Frmd4b, Arhgap24, Ptcd1, Kti12, Smad5, Stat5a, Xkr5, Cep85, Thrap3, Gsk3b, Prkar2b, Dhx38, Dnajb14, Spata3, Zfp82, H3-3a, Tor1b, Lamtor4, Pradc1, Acat2, Ubxn2b, Trappc14, Cplane1, Med14, Timm21,
Abhd13, Zfp148, Pomk, Smim13, Cep72, Pole, Cplane2, Rnf40, Epg5, Gpc5, Castor2, Clip1, Cep164, Gatad1, Ndufs2, Crlf2, Pop1, Tmem248, Fanci, Utp14b, Slc6a6, Zc3hc1, Vps37a, Tmem127, 2310057M21Rik,
Acad9, Capn7, Cep78, Tjp2, Gsn, Psma1, Dcp1a, Ubxn8, Naxe, Grk5, Fam107b, Zdhhc4, Cat, Pdxk, Gart, Dennd4b, R3hcc1, Ablim1, Itprid2, Haus7, Tsc1, Atat1, Zfand3, Abitram, Spata2,
Calm2, Thg1l, Zdhhc7, Frat1, Elp3, Slc25a53, Kcnmb4, Gbp5, Vipas39, Slc25a25, Tmco4, Atp7a, Eeig1, Msl3l2, Ttc41, Selenoh, Tmem185b, Fuca2, Bcap29, Cd164, Dr1, Lrrc57, Kdm6a, Otop2, Ing2,
Med8, Plekha3, Tsen54, Cmc1, Stim1, Vps50, Slc8b1, Hint3, Flt3l, Sdr42e1, Arfip2, Srsf10, Slc6a19, Ppp1r13b, Ears2, Gabarapl2, Mtus2, Usp35, Lpcat4, Ramacl, Garnl3, Mkks, Gnptab, Ppp1r8, Itpkc,
Ttc39d, Zbtb41, Setmar, Mrps6, Tor4a, Slc41a3, Atg12, Pcnx3, Nr1h2, Zfp629, Mterf2, Msh3, Oxct1, Enc1, Gm29427, Cyc1, Ndufaf6, Pou6f1, Thra, Pdhb, Prex1, Mat2b, Prpf4b, Gmps, Mroh2a,
Siah1b, Smo, Mctp1, Vps4a, Tjp3, Gas2l3, Sh3glb1, Vps35, Ppp1r15a, Adamts10, Hspa5, Stn1, Tor1aip2, Pick1, Zfp235, Hdac7, Stag3, Kdm5b, Tbc1d16, Nipa2, Wdr46, Atp13a1, Hspb6, Nup214, Hcfc1,
Ctu1, Zfp60, Heatr6, Nedd1, Nphp4, Copb1, Rasal3, Ahcyl2, Zswim3, Pcnp, Fip1l1, Xpo1, Spdl1, Pde4dip, Spc24, B3gnt5, Orai1, Timm17a, Itpr3, Prkaa1, Dnase2a, Dnlz, Atg2a, Cdk4, Kmt2a,
Mid1, Arhgef1, Smpd4, Enoph1, Tha1, Mlf2, Styxl1, Phyh, Taco1, Rfxap, Relch, Thada, Zfp174, Ppid, Mafa, Chd9, Srgn, Rnps1, Rprd1a, Ubb, Nxpe3, Yipf4, Bbc3, Nhlrc1, Zfpl1,
Srd5a3, Dnajc1, Ehd4, Zfp958, Cep135, Csnk2a2, Brat1, Tgds, Rgs2, Naga, Mindy2, Elmo1, Psmg3, Ubtd1, Mrpl1, Lhx2, Cdr2, Prss43, Rab11fip1, Hcfc2, Atp10a, Slc25a38, Atg7, Wdfy1, Uba5,
Pcolce, Tmed4, St7, Terf2ip, Hemk2, Erln, Rgs21, Psmb5, Zbtb48, Susd6, Phf20l1, Xrn1, Ttc13, Lix1l, Rps6ka5, Fbxo38, Man2a1, Pld3, Zbtb6, Itsn2, Tiam1, Nudt2, Zfp263, Bnip1, Cblc,
Ranbp3, Slc50a1, Gdi1, Bloc1s1, Pnkd, Rnf10, Nat9, Ube2f, Pik3r4, Ubl3, Grk6, Med6, Gtf2h5, Ddost, Fam114a2, Dazap2, Ss18, Emc9, Mtss1, Ddx55, Pms1, Fbxl9, Fdx1, Sap30, Itfg2,
Itpripl2, Snai1, Cd200r1, Pcdh7, Smim12, Fut2b, Fbxl20, Zfp472, Atxn7, Cr2, Fli1, Dclk2, Pnma8b, Cog8, Hsd17b4, Coq9, Mien1, Relb, Gtf2b, Kdm1b, Rdh10, Nmnat1, Pheta2, Agl, Lsm3,
Rplp1, Mpdu1, Plekhf2, Midn, Rmnd5b, Scamp3, Thumpd1, Tpr, Zc3h18, Aldoa, Limk2, Rnf111, Fahd1, Zfp184, Herpud1, Ncln, Rpusd4, Hps5, Nosip, Uros, Srf, Eif3m, Ppp1r12b, Gpr15, Gpbp1l1,
Smad6, Tle6, Cfap36, Zcrb1, Avl9, Sypl1, Sec23b, Parp12, Xab2, Ctxn1, Rnmt, Hyal2, Zxdc, Galnt11, Dzank1, Arhgap11a, 9130213A22Rik, Inafm1, Dnai7, Ptpn21, Snx1, Chd7, Rcn2, Adamts17, Mettl18,
Ubqln2, Ppt1, Spred2, Gm44503, Amfr, Ppp5c, Pex16, Pank3, Lamtor2, Lhfpl1, Spg7, Sde2, Arl5c, Nubp1, Bmp7, Prmt2, Cep162, Yipf2, Smyd4, Picalm, Lrmda, Pgd, Nme5, Ube3a, Ube3d,
Tmem33, Smarcad1, Osgin2, Rps15a, Zfp607b, Mroh1, Rhot1, Nagpa, Tfap4, Flywch1, Hsbp1, Zwilch, Tcea1, Lrriq3, Nme7, Spns1, Prkce, Ipo9, Tmem219, Cdc25a, Fam114a1, Idh3b, Morf4l1, Psmd12, Pcdhgc3,
Ccdc12, Letm2, Cklf, Itga9, Atp6v1g1, Trnau1ap, Etfa, Mrpl51, Nars1, Rps6kb1, Ubxn6, Tssc4, Stap1, Hlcs, Alas1, Casp6, Vps28, Nnt, Camk1d, Arhgap31, Tmed9, Camta2, Mlxipl, Zng1, Trgv1,
Ndufa12, Surf4, Plcd4, Pcdhgc4, Nras, Elf1, Phka2, Atp5f1e, Grsf1, Zranb2, Akt1, Fabp5, Dip2b, Mboat2, Pno1, Dhx36, Cst7, Atp5mj, Cdca7l, Zkscan1, Arid1b, Cyp1b1, Ern1, Cox7c, Zfp882,
Pak6, Zdhhc13, Helb, Anp32b, Wdr76, Eef1b2, Psmc3, Opn1sw, Mgat5b, Atf7, Rbm10, Adamtsl2, Rnf169, Sec23ip, Ccnj, Ccz1, Mapkapk2, Adprm, Spry4, Gtf2f1, Ifit2, Aftph, Pfkl, Esyt1, C1qtnf3,
Il10ra, Edf1, Hsph1, 4930523C07Rik, Dhx8, Anapc2, Gm10840, Zfp260, Mpv17, Itpr2, Drc8, Hp1bp3, Zc3h11a, Mccc1, Epm2a, Ncoa5, Ogt, Dhx40, Frg1, Chmp1b2, Etaa1, Rnf215, Atp11c, Faf1, Cdk7,
Cenpw, Gtf2h4, Tnfsfm13, E2f7, Tlk1, Hdac6, Stag2, Hsd17b12, Fgd5, Poc1a, Dusp2, Psmc4, Mapk1, Rab5c, Casp9, Cks1b, Pik3ip1, Rraga, 4930524J08Rik, Dpm3, Rsbn1l, Mr1, Snapc1, Arcn1, Top3a,
Kcnk5, Atp7b, Zfp189, Jagn1, Zmiz2, Gm28042, Ankrd52, Dus2, Lyrm2, Mrpl48, Ppm1g, Lrrc28, Bcl9, Yjefn3, Matr3, Pias3, U2surp, Vkorc1, Megf9, Tcf4, Apoc2, Rras2, Izumo1r, Exoc5, Pcbd2,
Hikeshi, Pask, Ndufab1, Sec61a2, Marchf3, Kif3a, Cfap20, Ufsp1, Oas1b, Sntb2, Rtraf, Trmt2a, Psma2, Phf7, Nsmce3, Taf5, Anxa6, Zfp1006, Csrnp2, Fubp1, Ddx54, Vmac, Nat8f4, Wnt11, Mettl26,
Carhsp1, Mcur1, Yipf5, Chd4, Msto1, Micos13, Dgke, Vps29, Naa60, Tbc1d22a, Gnpat, Ccdc85c, Psmb2, Arhgap12, Fan1, Cabyr, Rnf185, Golga4, Gtf3c6, Exosc1, Zcchc17, Topors, Trim68, Eri1, Zfp281,
Socs6, Fancl, Med7, Zfp426, Retreg1, Hacl2, Zfr, Cdc14b, Cox7a2, Spata2l, Lrrc59, Tmem63b, Nucks1, Bbof1, Trib2, Sytl1, Map3k20, Bhlhe40, Eif2s1, Mettl4, Cap2, Pold2, Mrpl21, Ngrn, Pus10,
Ahsa1, Gpr137, Cmip, Ormdl2, Pvr, Tent2, Ift22, Ptrhd1, L3hypdh, Ubac1, Rnpepl1, Ndufa8, Akirin1, Atp2c1, Zfp280b, Tmem263, Rhebl1, Fam76b, Fbxl3, Srgap1, Ccno, Btg2, Uqcc2, Rbmxl1, Tut7,
Ercc3, Zfp689, Tapt1, Fbxl5, Tmtc3, Adss1, Sec61b, Wtap, Atl3, Tia1, Fbxl17, Tifa, H3c1, Esco1, Exoc4, Rap1b, Zbtb2, Trafd1, Cdc42, Sphk2, Tnfaip8l2, Snx17, Znrf3, Prmt7, Krabd3,
Phf14, Abcd4, Zfp667, Ier2, Asap1, Eapp, Prmt6, Rfx7, Pcid2, Leng8, D16Ertd472e, Coq7, Lysmd1, Brk1, Sipa1, Ammecr1l, Stk38, Cnih1, Tet1, Rpl22l1, Gspt1, Kif1c, Lig3, Git1, Fads1,
Tmc8, Spns3, Tent4a, Thap7, Brix1, Fam3c, Rassf3, Ccdc127, Tbc1d10a, Bcl10, Gnl3l, Slc9a5, Acox3, Mapk6, Usp34, Micall2, Ddx18, Med15, Mob3c, Ftl1, Akna, Zfp513, Tm2d2, Ccdc122, Magohb,
Mkln1, Antkmt, Fndc3a, Prpf38a, Traf6, Mrpl33, Glb1, H2bc7, Moap1, Ocel1, Ppp1r12a, Hic2, Zfp623, Commd2, Ints9, Gabrr2, 2610008E11Rik, Nxt1, Map3k1, Eif5b, Nmral1, 4931422A03Rik, Acot8, Sms, Kif9,
Pals1, Usp37, Kif15, Zfp704, Rpl37, Ufl1, Zgpat, Poll, Sqstm1, Smpd3, Cercam, Gng3, Abr, Hif3a, Trim13, Zfp658, Ttll12, Tut4, Cd69, Kctd10, Ncoa2, Pdia4, Cenpx, Atp1a1, Bcr,
Mapkapk5, Med18, Srrt, Lrrc61, Myrf, Mettl1, Tmub1, Tas1r1, Stambpl1, Mark3, Slc2a9, Itpkb, Hectd1, Ncor2, Sin3b, Setx, Lin9, Nop10, Ddx49, Tube1, Slc38a12, Ccdc62, Dph7, Rnf144b, Ddx41,
Cnot8, Cdc123, Iqcg, Tomm40l, Klf4, Tpgs2, Sec22b, Ppp2r5a, Nudt6, Vps26b, Med20, Farp2, Ormdl1, Tcp1, Togaram1, Csnk1a1, Rpf2, Tmem176b, Mapk8ip3, Prkcsh, Sgk1, Apba3, Ppp4r3a, Cenpa, Ppp1cb,
Spr, Gpr155, Mrpl18, Amdhd2, Myc, Ghitm, Gm10719, Chtop, Unk, Plxnc1, Rps8, Adam10, Sgpl1, Rsrp1, Arih1, Zdhhc20, Tmem128, Trip10, Mcee, Tchp, Tpcn1, Apbb3, Tmem230, Herc6, Irf2,
Ganc, Snrpd2, Ythdc1, Ropn1l, Ptpn6, Slc43a3, Slc30a1, Sesn1, Prps1l3, Glrx3, Plekhf1, Ppip5k1, Chchd2, Cd27, Ccnt2, Mbnl2, Ccdc50, Apold1, Sppl2a, Prrt1, Snupn, Hax1, Eif3e, Blvra, Zap70,
Fbxo30, Sfxn2, Ndufb2, Desi1, Dhx57, Fkbp7, Katnal2, Tra2b, Nhp2, Rnf126, Dtd2, Disp2, Hsd17b11, Specc1, Cpsf1, Mylpf, Tmem216, Pom121, Odad4, Spc25, Ankrd28, Armcx1, Cenpl, Dennd1c, Sack1d,
4933424G06Rik, Ppp2r1b, Isyna1, Fcf1, Rae1, Dhodh, Cdc50a, Rcc2, Lasp1, Il4i1, Spef2, Nvl, Zfp771, Aarsd1, Atp8a2, Il10rb, Dhx30, Spring1, Zfp558, Ap5b1, Spag17, Saxo6, Csrp1, Rttn, Lca5,
Pttg1ip, Eef2kmt, Rab3gap2, Ccny, Pop4, Pole4, Tmco1, Nufip1, Adat2, Elp6, Dnaaf5, Eaf1, Setd7, Elac2, Ccnjl, Fbxl12, Tnfrsf8, Asb8, Peds1, Tiprl, Ube2l3, Alkbh6, Rpap2, Plcl1, Trmu,
Gna12, Lzts2, Rpl34, Mrpl11, Wdr93, Nme3, Cactin, B4galnt2, Gm20661, Cisd1, Ankfy1, Zfp715, Thoc6, Ipo13, Zcchc2, Mllt6, Foxk2, Sp3, Ncoa1, Gabpa, AI987944, Arb2a, Stard7, Glg1, Nhlrc3,
Ppp1r16a, Armc1, Gaa, Acvr1b, Usp47, Crem, Asxl1, Fam219b, Psmb1, Il18r1, Casz1, Rpgr, Gbp10, Fnbp4, Slc25a51, Fyn, Vrk3, 2510039O18Rik, 2310033P09Rik, L3mbtl3, Cct7, H2ac25, Cabin1, Msh5, Caprin2,
Patl1, Ascc3, Rtel1, Mphosph8, Mief2, Ccdc34, Ppp3cc, Zcchc9, Mgat4a, Polr2d, Ncbp1, Glrx2, Smim17, Calu, Mrps5, Abtb3, Actn1, Iqcc, Trim41, Polr3b, Zbtb9, Tnfaip8l1, Rfxank, Cyp20a1, Srsf3,
Blvrb, Mark4, Eloc, Tmem109, Srsf1, Zfp788, Med13, Zfp142, Aldh5a1, Rabgap1, Chka, Rrm2, Mdh1b, Necab3, Plekhm1, Mcu, Zfp984, Zscan2, Txndc16, Pdzd2, Eprs1, Micos10, Mroh7, Ap1s2, Fbl,
Rara, Pitpna, Btbd6, Prkar1b, Morn5, Snx25, Atp5f1d, Spcs2, Ankzf1, Ankmy2, Gprasp1, Zbtb47, Ilkap, Skic8, Tepsin, Mrfap1, H2ac4, Asphd1, Arid3a, Pde5a, Ipo7, Nit2, Timm9, Kifc5b, Zswim4,
Myo10, Ndufv3, Ccnyl1, Atg2b, Igsf11, Tcerg1, Jmjd6, Ppm1d, Golga1, Zbtb40, Nrbp1, Il6st, Vps39, Cmtr2, Tbcb, Snx14, Ndufa2, Sun2, Lcn9, Ube2c, Nxf1, Chac1, Tbc1d23, Cd96, Clns1a,
Tm2d1, Sars1, Secisbp2l, Suv39h2, Zfp995, Capza1, Zrsr2, Poln, Rasal2, Med9, Zfp830, Tmt1a, Zc3h3, Fra10ac1, Cldn4, Ccnq, Dnajc28, Selenok, Crlf3, Odc1, Tfam, H2bc22, Ptdss1, Nfatc2, Cd28,
Atic, Ess2, Rpusd1, Vav3, Dip2a, Gpatch2, Ptbp1, Rbm20, Creb5, Echdc1, Baiap2, Zfp493, Rhob, Jmjd4, Sema3b, Dele1, Rtkn2, Utp14a, Nopchap1, Gabpb2, Ube2w, Rrp36, Mrps22, Senp1, Ttll11,
Adamts6, Ccpg1, Zfp369, Prn, Zfp318, Klc1, Ptch1, Usp2, Tpp2, Nde1, Psat1, Rnf144a, Bcl7c, Rnf41, Phykpl, Pdia3, Gm527, Arhgap18, Fam161b, Tfpt, Zfp677, Bckdhb, Snx19, Mepce, Gm5148,
Asnsd1, Tnfsf12, Ppp1r9b, Ercc8, Mtfr2, Babam1, Mturn, Mrpl53, Fgf18, Entrep3, Nup50, Nek3, Nck1, Ascc2, Ajm1, Araf, Foxp1, Dync1li2, Wdr62, Qdpr, Pitpnm2, Map2k3, Got2, Ncstn, Trp53rka,
Sfswap, Tsen34, Depdc5, Hipk2, Fam50a, Tnfrsf12a, Cap1, Daxx, Ube2i, Bcl6b, Cbln2, Ifrd2, Tent5d, Mfsd11, Pdpr, Mfap1a, Il20rb, Scyl1, Unc119, Taf1b, Bcar3, Cdk12, Nme6, Tfip11, Notch1,
Dbt, Fahd2a, Ube2r2, Gm20431, Psma7, Srl, Rrp9, Aldh18a1, Rftn1, Ralb, Cnst, Erg28, Dkc1, Ranbp6, Brpf1, Tada1, Eci2, Plrg1, Ski, Fam240a, Hcfc1r1, Bcl7b, Rfc2, Trap1, Osbpl9,
Cenpk, Lpar5, Prf1, Gm49342, Hsd3b7, Zmym4, Tbcc, Mroh8, Mfn1, B4galt1, Nans, Fsip1, Pura, Cc2d1b, Ppwd1, Maml1, Myo1f, Hipk1, Pikfyve, Maco1, Tmie, Apeh, Icam2, Lxn, F8,
Gba1, Pabir1, Pdss2, Lsm5, Ppp1r37, Rps14, Cox15, Arhgef2, Gtse1, Atp6v0b, Ctdspl, Ythdf2, Coq10b, Prpf40b, Med27, Chst2, Mrps14, Selplg, Rbbp7, Ncdn, Cenpp, Ralgapa2, Pdf, Cmtm4, Pcgf3,
Gphn, Clptm1, Actr10, Sgsm2, Golga7, Rnf44, Mtnap1, Creb3l2, Polr1e, Mier3, Gle1, Cyb5a, Socs4, Casp2, Trim24, Son, Cyb561, Ccdc43, Lsg1, Ptpn1, Slc45a4, Rnf4, Crtap, Rev3l, Brcc3,
H2ac6, Emc7, Cd4, Gga2, Zfp808, Atf1, Med1, Gpr18, 4921504E06Rik, Ikbkg, Ush1g, Prkca, Dop1a, Polr1f, Ak9, Nploc4, Cdkn2c, Abtb1, Rnf25, Eipr1, Il1rl2, Gnai2, Atf5, Shc1, Efnb2,
Tnfaip1, Cyb5r1, Mccc2, Arl3, Bcl11b, Thap2, Top1

Transcription factor: Tcf7 (transcription factor 7, T cell specific)
